# BLOC complex

Organism: Homo sapiens
Source: Enrichr library Jensen COMPARTMENTS
Set type: proteins located in a subcellular compartment
Resource: http://compartments.jensenlab.org/

Genes (14):
HPS6, SNAPIN, HPS5, DTNBP1, BLOC1S6, BLOC1S5, KXD1, HPS4, BCAS4, BLOC1S2, BLOC1S1, BLOC1S4, BLOC1S3, HPS3
